Organism: Homo sapiens
Source: miEAA, miRTarBase mature

microRNAs (1):
hsa-miR-124-3p

microRNA set: SQOR
